# brain glioblastoma multiforme

Organism: Mus musculus
Source: Rat Genome Database disease ontology annotations
Evidence codes: IEP expression pattern; ISO sequence orthology

A brain glioma that has material basis in abnormally proliferating cells derives from glial cells, has symptom seizure, headaches, nausea and vomiting, memory loss, changes to personality, mood or concentration; and localized neurological problems.

Genes annotated directly (5):
- Eef2 (eukaryotic translation elongation factor 2): ISO PMID:24589652
- Lrrc32 (leucine rich repeat containing 32): treatment, ISO PMID:40873341
- Mir139 (microRNA 139): ISO PMID:26449464
- Ncam1 (neural cell adhesion molecule 1): disease progression, ISO PMID:20219118
- Sufu (SUFU negative regulator of hedgehog signaling): IEP PMID:30790292

Identifier: DOID:3073
Synonyms: brain glioblastoma; glioblastoma multiforme of brain
Parent terms: is a brain glioma; is a glioblastoma
